Disease: skeletal dysplasia-T-cell immunodeficiency-developmental delay syndrome
Species: Homo sapiens
Database: GenCC gene-disease validity submissions
Identifier: MONDO:0033682

Genes (1):
- EXTL3 (exostosin like glycosyltransferase 3): supportive (autosomal recessive, Orphanet) PMID:28132690 PMID:28148688
